Gene set: monoacylglycerol biosynthetic process
Species: Homo sapiens
Database: Harmonizome dataset GO Biological Process Annotations 2025
Link: http://amigo.geneontology.org/amigo/term/GO:0006640
Set type: biological process
Association: gene-biological process associations from curated gene annotations
Measurement: association by literature curation

Genes (7):
AWAT2, DGAT1, DGAT2, DGAT2L6, MOGAT2, MOGAT3, PLA2G4A
